Compound: STRONTIUM
Species: Homo sapiens
Database: DSigDB
Evidence: text mining of abstracts

Genes named with it (8):
- BTF3P11 (basic transcription factor 3 pseudogene 11): PMID 21611968, 23906515, 22426695, 22820094, 22407507
- CASR (calcium sensing receptor): PMID 23925392, 21566129, 24705762, 20560105, 21471713, 22942242
- CEACAM1 (CEA cell adhesion molecule 1): PMID 22159671, 23906515, 23446964, 20117832, 21305476, 22178667
- CXXC1 (CXXC finger protein 1): PMID 20085830, 22750735, 20128830, 20128830, 23446964, 20117832
- CYLD (CYLD lysine 63 deubiquitinase): PMID 24170239, 22114002, 22103223, 20122726, 24402509
- PTH (parathyroid hormone): PMID 22572965, 19960189, 24800251, 24394724, 23161408, 22316070
- RUNX2 (RUNX family transcription factor 2): PMID 22750735, 21236248, 20204596, 21365296, 21305476, 21682547
- SLC25A20 (solute carrier family 25 member 20): PMID 24061327, 23171546, 23841354, 24061383, 21059764, 23297500
